Curated Gene Ontology annotations of one organism
Evidence codes: ISS sequence or structural similarity

host cell endoplasmic reticulum (cellular component, GO:0044165)
- OPG054 (Serine/threonine-protein kinase 2): located in, ISS

host cell endoplasmic reticulum-Golgi intermediate compartment (cellular component, GO:0044172)
- OPG054: located in, ISS

virion membrane (cellular component, GO:0055036)
- OPG053 (EFC-associated protein OPG053): located in, ISS

methyltransferase cap1 activity (molecular function, GO:0004483)
- OPG102 (Cap-specific mRNA (nucleoside-2'-O-)-methyltransferase): enables, ISS

Organism: Swinepox virus (STRAIN KASZA)
